Transcription factor: ZNF596 (zinc finger protein 596)
Species: Homo sapiens
Database: ChEA3 tissue library, retina
Content: genes co-expressed with the factor in samples of this tissue

Co-expressed genes (300):
ZNF454, ZNF354C, ZNF662, ZNF248, CSRNP3, ZNF572, TOP2B, NEUROG2, PURG, ANGPTL1, MEIS1, GRIA4, BHLHE22, DPY19L2, THSD7A, LGR4, PHIP, TRDMT1, LRRTM3, NR2E1, ZNF502, CTD-2195M15.1, GTF2IRD2B, P2RY1, ZKSCAN7,
FBXW7, PCM1, PPIEL, ADGRB3, B3GALT2, MAB21L1, MAGI1, ZNF704, P2RY12, C11orf87, RORB, SORCS1, RP11-488L18.6, ZFP62, TDRD6, SSBP2, ANKRD20A2P, PRDM13, ZFP2, CRIP3, ADGRL2, RFX3, C2CD5, RP11-480N24.4, DENND11,
MAEL, NWD2, ZBTB10, DCLK2, ZNF385D, CREB1, TRIM13, ADGRL3, PTPRD, CRBN, ZNF214, ILDR2, CXXC4, ARHGEF26, KMT5B, CDH12P2, RP11-3B12.4, STOX2, PDIK1L, RNF144A, EPC2, MAPK8, ACVR2A, NBEA, FAM184B,
CPSF6, SRGAP3, ZNF608, ZNF84, TTC23L, LHX9, CRB1, CREBZF, USP47, RP4-777O23.3, TTC21B, MTERF2, STAG1, CASD1, CHD7, HECTD2, SLCO5A1, FRYL, SLC25A27, PLPPR1, ZNF292, GPM6A, PTPRO, NRARP, PAN3,
FAM110B, KCNMB4, OSGEPL1, RP4-635E18.9, EPM2AIP1, NCAM1, SENP7, CCDC88A, ZBED8, ZXDC, MATR3, SF3B1, TP53AIP1, DPY19L2P4, RGS22, ZEB2, SYT6, STON1, SATB1, LANCL2, AASDH, MYB, ZNF10, SOX2, ZNF660,
SNRPGP10, REPS1, LRRN3, CLASP2, PGAP1, PTPRZ1, ASCL1, LY6H, ZNF518A, POU2F1, GRIA1, CYP2C8, RP11-863K10.4, RBM12B, CLVS1, CTD-2517O10.5, FAM184A, NKTR, RASA4CP, ARHGAP21, GRIK2, SAMTOR, RP11-524C21.1, FUT9, AF186192.5,
TMTC2, BTNL2, RPL12P30, AGO4, CASTOR3P, PROKR1, AC125232.1, CCDC89, N4BP2, NRCAM, JAKMIP2, ZNF879, NAT8, ADGRA1, KDR, PTPRG, SCYL3, THAP9, CR848007.2, GRIN3A, LRRC7, CELF2, ZNF189, PCDHB3, HEYL,
C1QTNF3-AMACR, PRRT4, TRIM60P18, RIMBP2, AP000889.1, PGBD4P3, LRRTM2, RP11-159H10.1, GRIP1, GXYLT1P3, RP11-562I5.1, AIF1L, CNTRL, CNOT6L, HDAC9, MOB3B, MEGF10, ALMS1P1, ZNF678, AGAP4, NAA16, RP11-553K23.2, PTPRQ, TKTL2, TPTE2P1,
SEPSECS, TIA1, CCNT2, RP11-195B21.3, MARCKS, ZBTB37, ZNF300P1, TRIB2, PABPC1P7, LSM11, BAZ2B, BMAL1, BBIP1, CCDC39, ARMC8, RIPOR2, RP11-136C24.3, RP11-248C1.3, ZNF3, LCORL, TNKS, SEMA6A, POU3F2, RNF146, TPTE2P5,
TET1, NXPH2, UBN2, SECISBP2, TRIM24, ZNF117, CARF, KCNA3, AGK, RBM5, MTERF4, CNOT2, ZSCAN26, C8orf44, RP11-295P9.13, PCMTD1, PAX6, GTF2I, RP11-213G2.3, FZD5, PKMP3, EFCAB7, SMARCAD1, FZD3, CYP4F25P,
C9orf72, PLXNC1, RSBN1, MED28P8, CAMK4, TAFA2, CENPC, ST18, LZTFL1, GRM3, ZSWIM5, RP11-213G2.5, ZNF197, NSD1, ZDHHC17, KIDINS220, ZFP37, SOX4, DOP1A, CLK4, TRIM71, RALYL, CUX2, RP11-488L18.3, TRIM33,
NKAIN2, HFM1, IMMP1L, ENKUR, NR2C2, KIT, C3orf70, AP002530.2, CYP7B1, RP11-203L2.3, SORCS2, ZMYM2, CLK1, ITFG2, DMTF1, MVB12B, RP3-382I10.3, BACH2, RP3-403A15.5, ZNF140, GLCCI1, GLI3, TTC32, TRMT13, AP4B1
